# neocortex region

Organism: Mus musculus
Source: Alliance of Genome Resources curated wild-type expression
Aspect: anatomical structure

Genes expressed here (39):
- Abca2 (ATP-binding cassette, sub-family A member 2): (TS26, RT-PCR) PMID:22860215; (TS28, RT-PCR) PMID:22860215
- Adam11 (a disintegrin and metallopeptidase domain 11): (TS28, RNA in situ) PMID:12088751
- Adcy8 (adenylate cyclase 8): (TS27, RNA in situ) PMID:15844169; (TS28, RNA in situ) PMID:15844169
- Bcl11b (B cell leukemia/lymphoma 11B): (TS24, immunohistochemistry) PMID:27399968
- Casp12 (caspase 12): (TS28, knock-in reporter)
- Cdh13 (cadherin 13): (TS25, immunohistochemistry) PMID:32113967
- Cdh8 (cadherin 8): (TS28, RT-PCR) PMID:22860215; (TS26, RT-PCR) PMID:22860215
- Cdhr1 (cadherin-related family member 1): (TS28, RNA in situ) PMID:15226823
- Clu (clusterin): (TS28, immunohistochemistry) PMID:18620027
- Dlg4 (discs large MAGUK scaffold protein 4): (TS25, RT-PCR) PMID:30319350
- Dmrt2 (doublesex and mab-3 related transcription factor 2): (TS26, RNA in situ) PMID:41630050; (TS26, RNA in situ) PMID:41165867
- Emx1 (empty spiracles homeobox 1): (TS24, immunohistochemistry) PMID:26534986
- Epha5 (Eph receptor A5): (TS25, RNA in situ) PMID:9221918
- Ferd3l (Fer3 like bHLH transcription factor): (TS28, RT-PCR) PMID:11472856
- Fut4 (fucosyltransferase 4): (TS28, immunohistochemistry) PMID:9174259
- Gpr50 (G-protein-coupled receptor 50): (TS28, RT-PCR) PMID:22860215; (TS26, RT-PCR) PMID:22860215
- Insr (insulin receptor): (TS25, RT-PCR) PMID:32173454
- Lepr (leptin receptor): (TS25, RT-PCR) PMID:32173454
- Lhx2 (LIM homeobox protein 2): (TS28, RNA in situ) PMID:15226823
- Lingo1 (leucine rich repeat and Ig domain containing 1): (TS24, RT-PCR) PMID:18186492; (TS24, western) PMID:18186492
- Mecp2 (methyl CpG binding protein 2): (TS25, RT-PCR) PMID:30319350
- Mki67 (antigen identified by monoclonal antibody Ki 67): (TS24, immunohistochemistry) PMID:27399968
- Mllt3 (myeloid/lymphoid or mixed-lineage leukemia; translocated to, 3): (TS27, RNA in situ) PMID:19000783
- Ngfr (nerve growth factor receptor (TNFR superfamily, member 16)): (TS24, western) PMID:18186492
- Nrp1 (neuropilin 1): (TS24, RT-PCR) PMID:26534986; (TS24, immunohistochemistry) PMID:26534986
- Ntn1 (netrin 1): (TS24, RNA in situ) PMID:11044395
- Rtn4 (reticulon 4): (TS28, RT-PCR) PMID:22860215; (TS26, RT-PCR) PMID:22860215
- Rtn4r (reticulon 4 receptor): (TS24, western) PMID:18186492
- Shank1 (SH3 and multiple ankyrin repeat domains 1): (TS25, western) PMID:30319350; (TS25, RT-PCR) PMID:30319350
- Shank2 (SH3 and multiple ankyrin repeat domains 2): (TS25, RT-PCR) PMID:30319350; (TS25, western) PMID:30319350
- Shank3 (SH3 and multiple ankyrin repeat domains 3): (TS25, western) PMID:30319350; (TS25, RT-PCR) PMID:30319350
- Sin3a (SIN3 transcription regulator family member A): (TS24, RT-PCR) PMID:27399968; (TS24, immunohistochemistry) PMID:27399968
- Svop (SV2 related protein): (TS28, RT-PCR) PMID:19013223
- Tafa1 (TAFA chemokine like family member 1): (TS28, knock-in reporter) PMID:32123192
- Tenm1 (teneurin transmembrane protein 1): (TS27, RNA in situ) PMID:16919471; (TS26, RNA in situ) PMID:16919471
- Tenm2 (teneurin transmembrane protein 2): (TS27, RNA in situ) PMID:16919471; (TS26, RNA in situ) PMID:16919471
- Tenm3 (teneurin transmembrane protein 3): (TS26, RNA in situ) PMID:16919471; (TS27, RNA in situ) PMID:16919471
- Tenm4 (teneurin transmembrane protein 4): (TS26, RNA in situ) PMID:16919471; (TS27, RNA in situ) PMID:16919471
- Tnfrsf19 (tumor necrosis factor receptor superfamily, member 19): (TS24, western) PMID:18186492

Further genes annotated to more specific terms (287):
Efna5, Cdh20, Psap, Atp1b2, Rspo3, Plk1, Bmal1, Fstl1, Ptpru, Ntng2, Cav1, Pcdhb, Gadd45g, Cdnf, Tspyl2, Gpr26, Flt3, Pcdhb22, Ddo, Satb2, Tmeff1, Arc, Apex1, Timeless, Svet1,
Fat3, Plxna2, Emx2, Ace2, Xbp1, Cln5, Slc25a27, Cxcl14, Mirlet7d, Nr2f2, Per1, Abi3bp, Reln, Fos, Trio, Negr1, Mef2a, Lrrtm3, Ppp2ca, Pcdhb3, Elmo2, Slc6a4, Clock, Cpa6, Hrk,
Tmprss2, Itln1, Cux1, Cdh7, Cbln2, Klf9, Igsf21, Lsamp, Mid1, Foxp1, Podxl, Slc17a7, Csrnp3, Gadd45b, Asic2, Kit, Fosl2, Lgr4, Eva1c, Fabp7, Kmt5b, Bsg, Kcnq2, Nrgn, Sebox,
Zfpm2, Olfm2, Mef2d, Gap43, Gfap, Slitrk1, Aif1, Trim9, Sigmar1, Cdh10, Fmr1, Cdh12, Adgrl3, Tpp1, Cygb, Kcnip3, Psen2, Bhlhe22, Fam3c, Rspo1, Plxna1, Rbfox3, Casp3, Npy1r, Ptprm,
Mbp, Unc5b, Adgrl2, Drd2, Manf, Kat5, Pcdhb19, Cdh18, Impa2, Ppp2cb, Cux2, Cdh6, Lmo3, Pcdh11x, Opalin, Tub, Wac, Sema4f, Cbln1, Ndn, Cdh22, Wfs1, Srrm3, Acly, Tnc,
Tuba8, Erbb4, Vip, Pou2f2, Acp2, Rai1, Als2, Gfra4, Sfrp1, Cox6a2, Sez6, Gad2, Sema6a, Slc32a1, Cdh24, Slc1a3, Rspo2, Dkk3, Jun, Socs2, Pcdhb16, Omg, Apbb1, Rora, Gapdh,
Srr, Nes, Crhr1, Cnr1, Gadd45a, Htr1a, Ahi1, Fkbp6, Calb2, Cdh9, Unc5d, Satb1, Nexmif, Dcc, Pdgfra, Hspa5, Nkx1-2, Cntn5, Id2, Prmt8, Ptchd1, Sst, Atxn7, Nos1, Ntn4,
Arhgap15, Lmo1, Myg1, Tnk2, Npc1, Neil3, Psen1, Sorcs1, Efnb3, Tlr7, Pcdh9, Rgma, Ntm, Npas2, Mapk8ip3, Plxna4, Cbln4, Cadm3, Nfil3, Grin2b, Bdnf, Rarb, Camk2n1, Rara, Smarcd3,
Iglon5, Ankk1, Plxna3, Cln3, Slc1a2, Arhgap10, Ostf1, Tsc22d4, Nrp2, Rorb, Tbr1, Btg3, Map2, Aff2, Tgm2, Gpr12, Bst1, Olig2, Usp8, Foxo6, Zfp444, Nefm, Pcdhb15, Kat6b, Elmo1,
Elmo3, Crbn, Trim50, Rgmb, Foxg1, Cdh19, Dpysl2, Lgr6, Unc5a, Etv5, Islr2, Aspa, Plcl2, Sorcs2, Slc29a4, Gphn, Rarg, Epha4, Adgrl1, Tbc1d5, Herc2, Prss12, Epop, Inka2, Capn5,
Fras1, Eomes, Lhx6, Lncenc1, Ric8a, Pvalb, Nefl, Htra1, Lmf1, Cx3cr1, Phf6, Med1, Pou3f2, Dscam, Gad1, Shh, Slc30a3, Lrrk2, Pcdh7, Rmst, Pou3f3, Calb1, Cul5, Neo1, Il33,
Nek6, Tspan5, Kitl, Nbas, Grn, Epha7, Lgi3, Slc17a6, Gpr158, Ptprk, Otx1, Prrt2

Identifier: EMAPA:35589
Parent terms: part of neocortex
Child terms with annotated genes: anterior medial cortex (79); frontal cortex (139); insular cortex (25); occipital cortex (65); parietal cortex (131); perirhinal cortex (12); retrohippocampal cortex (98); retrosplenial cortex (24); ectorhinal area (4); infralimbic area (6); orbital area (4)
